Disease: Sinus histiocytosis
Species: Homo sapiens
Database: DisGeNET, all sources
UMLS: C0019625
Class: Disease or Syndrome

Score 0.3 or more (1):
- SLC29A3 (solute carrier family 29 member 3)

Score below 0.1, mostly text-mined (18):
S100A1 S100B CD1A SMUG1 CCND1 BRAF CD68 EPHB2 KRAS MAPK1 FAS ERG IFNG MAP2K1 MAP2K7 CCL2 F11R CCR2
